PD083015
Homo sapiens, Probes & Drugs

Targets (6):
- AURKA (aurora kinase A): biochemical pActivity 5.9
- BTK (Bruton tyrosine kinase): biochemical pActivity 5.8
- CHUK (component of inhibitor of nuclear factor kappa B kinase complex): biochemical pActivity 5.7
- CSNK1E (casein kinase 1 epsilon): biochemical pActivity 5.8
- FLT3 (fms related receptor tyrosine kinase 3): biochemical pActivity 5.9
- IKBKB (inhibitor of nuclear factor kappa B kinase subunit beta): biochemical pActivity 7.9
